Vaccinia virus Tashkent: curated Gene Ontology annotations
Source: UniProt-GOA
Evidence codes: ISS sequence or structural similarity

host cell cytoplasm (cellular component, GO:0030430)
- OPG175 (Cu-Zn superoxide dismutase-like protein OPG175): located in, ISS
